Organism: Homo sapiens
Source: ChEA3, ARCHS4 co-expression library
Content: the 300 genes whose expression follows the factor's most closely across public RNA-seq samples

Co-expressed genes (300):
CICP20, SLC5A10, SIGLEC31P, EXD3, PRSS27, ODF2L, CICP6, ZNF402P, RPAP2, ARHGAP23P1, ABCA9, ADAMTSL3, OR6K5P, FAM228B, FSIP2, WTIP, INTU, KIAA1328, FRK, CFAP69, WDPCP, MIPOL1, OR2J1, MPV17L, ABCA6,
NEDD4, TLCD2, ZNF891, CCDC122, SFT2D2, PCNX4, ZNF445, PEAK1, MCF2L2, ASTN2, TMEM212, LPP, MROH2A, SHISA9, PCDHA4, ZBTB8B, ZNF793, MYLK3, XKR4, KCNB1, FAM221A, ZBTB20, ADAM32, TNS1, PAPLN,
ACACB, CCDC125, ATP9B, CLN5, AGO3, TNXB, ZNF26, ASB3, ECM2, LRRC59, KPNA5, OR5K4, HOOK3, ZNF506, SNRPB, ACOT11, CA5A, TCAF2, RPS6KA5, ORC4, TTC7B, TTC3, FGF13, EFHC1, CCDC30,
WDR1, SLC35E3, SLC16A7, CYP3A5, SULT1B1, MGAT4C, HCAR1, AHCY, RILPL1, ABCA8, ABCC9, BTNL9, EIF5A, PKD1L2, ZNF562, TNRC6B, ZNF37BP, CICP27, SLC27A5, ZNF556, CNKSR3, CFL1, PHLDB1, ZBTB8A, NEGR1,
TSLIG3C, RASEF, BAZ2B, TBC1D8B, SLC25A16, U2AF2, GK5, ZNF264, UBTFL7, AKAP9, HNRNPAB, POLR2J3, PALMD, PFN1, FBXO15, BLOC1S6, CYSLTR1, NOVA1, TNS2, HNRNPA1P54, CFAP54, PCSK7, HERC2P8, HTN1, MAGI2,
HERC2P5, FAM227A, REV3L, PBX1, CELF4, BTF3, MBD5, RPL29, SLC19A3, TIGD1, LMNB2, SLC9A4, GTF2IRD2, RNFT2, ZDHHC15, CSPG4P12, SORBS1, YIPF4, CCT7, EPB41L4A, ECHDC2, GPR137C, PLIN1, ZNF320, EIF4H,
HELB, LYPD6B, STARD9, BCL2L12P1, PPP1R14B, KIR3DX1, HNRNPF, SPATA6L, CFLAR, TMEM45A, RPL8, SLIT3, TRIM28, ARL10, ZNF713, SCAND2P, ZNF774, CDKL5, CCT4, STIP1, TMEM182, ZBTB37, SRD5A1, ZNF37A, ARID1B,
GRAMD4P3, ANGPTL2, MAB21L3, PGM2L1, SCARA5, ZSCAN30, ATXN3, ARPIN, PKM, CCDC144A, PDIA6, ITIH5, CLIC1, PGM5P2, ASPA, ZKSCAN1, PSMD2, SZT2, IRGQ, HMGA1, CD300LG, ZNF431, PA2G4, HDAC1, PCDHB13,
PPP4C, OPHN1, OLA1P3, TKT, NTRK3, NOTCH4, CCN5, CSDC2, PGAM1, SIK2, PES1, MRPL12, GHR, LMNB1, PHB1, TRIM73, ADRM1, SNED1, PPIF, ZNF382, RCC2, USP8, ZNF785, IL25, IRAK1,
LRRC74B, N4BP2L2, CACNA1D, ZNF471, AUTS2, AQP7, C1QBP, CHRNA7, EIF3B, RAB35, BAX, GABPB2, PLEKHA5, NACC1, TACC3, KIFC1, VARS1, COL15A1, BSG, TRARG1, ALYREF, SZRD1, OAZ1, FZD4, PGD,
KCNV1, SAE1, FEN1, LRCH3, PRPF19, KCNE4, CCT3, WDR5, WFDC1, RAB1B, P4HB, ZNF280D, PLEKHH2, DCDC1, ACBD7, YKT6, ZNF587, TPD52L2, ADH1B, COLEC12, TFDP1, EFCAB12, SEPTIN14P19, CBFA2T2, PRELID1,
ST8SIA1, ADAMTS4, TCF23, TCTN1, VPS13B, NEK5, ZKSCAN3, SF3B4, RICTOR, APH1A, RPS2P5, SLC2A11, MORC4, PTCHD1, HLA-DQA1, IGF1, C2CD3, YBX1P5, ZNF519, KIF6, HNRNPL, DISP2, ATAD3A, HNRNPM, DDOST

Transcription factor: TSHZ2 (teashirt zinc finger homeobox 2)
